Organism: Homo sapiens
Source: miEAA, NPInter mature

microRNAs (3):
hsa-miR-30b-3p, hsa-miR-299-3p, hsa-miR-10b-3p

microRNA set: PRMT7
